Organism: Homo sapiens
Source: Enrichr library Jensen DISEASES
Set type: genes associated with a disease
Resource: http://diseases.jensenlab.org/

Genes (13):
- CGB8 (chorionic gonadotropin subunit beta 8)
- CARD9 (caspase recruitment domain family member 9)
- SLC9B1 (solute carrier family 9 member B1)
- ZHX2 (zinc fingers and homeoboxes 2)
- ZNF2 (zinc finger protein 2)
- CARTPT (CART prepropeptide)
- IL4 (interleukin 4)
- CD4 (CD4 molecule)
- CD8A (CD8 subunit alpha)
- UNC119 (unc-119 lipid binding chaperone)
- STK16 (serine/threonine kinase 16)
- PLB1 (phospholipase B1)
- CGB3 (chorionic gonadotropin subunit beta 3)

Gene list: Cryptococcosis
